Organism: Homo sapiens
Source: Enrichr library GO Biological Process 2026
Set type: genes annotated to a Gene Ontology biological process
Resource: http://www.geneontology.org/

Genes (13):
- ABCA7 (ATP binding cassette subfamily A member 7)
- GPD1L (glycerol-3-phosphate dehydrogenase 1 like)
- HSP90AB1 (heat shock protein 90 alpha family class B member 1)
- MAP1A (microtubule associated protein 1A)
- RANGRF (RAN guanine nucleotide release factor)
- RIC3 (RIC3 acetylcholine receptor chaperone)
- SNX33 (sorting nexin 33)
- STX3 (syntaxin 3)
- STX4 (syntaxin 4)
- TM2D3 (TM2 domain containing 3)
- TMEM35A (transmembrane protein 35A)
- TNF (tumor necrosis factor)
- TYROBP (transmembrane immune signaling adaptor TYROBP)

Gene set: Positive Regulation of Protein Localization to Cell Surface (GO:2000010)
